IDO1
Homo sapiens, miEAA, NPInter mature

microRNAs (4):
hsa-miR-21-3p hsa-miR-548c-3p hsa-miR-98-5p hsa-miR-125a-3p
